# dendritic cell homeostasis (GO:0036145)

Organism: Homo sapiens
Source: miEAA, GO Annotations indirect mature

microRNAs (23):
hsa-miR-106a-5p hsa-miR-106b-5p hsa-miR-1245b-3p hsa-miR-1270 hsa-miR-1303 hsa-miR-17-5p hsa-miR-20a-5p hsa-miR-20b-5p hsa-miR-26b-5p hsa-miR-27a-5p hsa-miR-3153 hsa-miR-3682-5p hsa-miR-4330 hsa-miR-4531 hsa-miR-4668-5p hsa-miR-4683 hsa-miR-519d-3p hsa-miR-526b-3p hsa-miR-571 hsa-miR-620 hsa-miR-6733-5p hsa-miR-6739-5p hsa-miR-93-5p
